Organism: Rattus norvegicus
Source: Gene Ontology annotations
Aspect: cellular component
Evidence codes: IBA biological aspect of ancestor; IDA direct assay; IEA electronic annotation; ISO sequence orthology

Genes annotated directly (2):
- Polg: part of, IDA PMID:12565799; IEA; IBA; ISO
- Polg2: part of, IBA; IEA; ISO

GO term: gamma DNA polymerase complex
A DNA polymerase complex consisting of a large subunit, responsible for the catalytic activities, and a small accessory subunit. Functions in the replication and repair of mitochondrial DNA.
Identifier: GO:0005760
Parent terms: is a DNA polymerase complex; is a mitochondrial protein-containing complex; part of mitochondrial matrix
